Organism: Homo sapiens
Source: ChEA3, GTEx co-expression library
Content: the 300 genes whose expression follows the factor's most closely across GTEx samples

Co-expressed genes (300):
RBM43 ZSCAN23 EVC TMSB15B FKBP7 SMARCE1 PRIMPOL ZNF699 PABPC5 RAB34 ZNF572 DNAJC13 EVC2 ZNF136 SEC14L1P1 ZNF347 DTWD1 ZC3HAV1L ADAMTS9-AS2 ZNF354C EEF1A1 ZNF322 ZSCAN12 CHST14 TAF1
LINC00630 CEP89 VPS13B NR2F2-AS1 ZNF625 DDX50 CEP120 INPP5B LATS1 U2SURP KHDRBS1 TYW3 ZNF225 STXBP4 ZKSCAN3 FAM111A-DT RPL5 ZNF512 PAXIP1-AS2 SYDE1 ZNF718 ZNF790-AS1 ZKSCAN8 ZNF660 PHC3
ETAA1 TWSG1 TAF1A HMGN4 TULP3 EDA2R VIRMA ZNF442 TAF2 MANEA-DT WDR75 KLHL9 POGLUT2 BTN2A3P BNC2-AS1 THOC2 TBC1D2B ZNF214 TSHZ3 POGLUT3 NPHP3 MTX3 DCAF17 CFAP97 EIF2S3
CNTLN GCC2-AS1 ZEB1-AS1 KIF7 ATP11C ZNF880 TRMT10B TRIM4 NFATC4 DNM3OS MARVELD1 ZSCAN20 NUP160 MTAP COMMD6 ERCC6L2 ANKRD36B ATP8B2 GOPC ARHGAP31-AS1 ROCK1 SIX5 RYK HDX UBE2I
EIF3E ICE2 POLK GLT8D2 UGDH-AS1 TAS2R31 MXRA8 HCG11 CRTAP NUP54 SHPRH CPSF6 ZNF268 SEC31A BNC2 ZNF845 ISLR ZNF559 CEP44 SPART-AS1 DUBR ZNF224 EIF2D PRDM5 POT1
ZNF529-AS1 LENG8-AS1 METTL16 ZNF343 TMEM200B TIMP2 XPC FAM156B CWC22 RPL22 HAUS1 VGLL4 PCOLCE-AS1 CDK4 SGCE GEMIN8 HNRNPA0 HPS3 GATAD1 ZC3H7A DDX18 ZNF501 UBE2Q2P1 COL6A1 SMAD5
WASHC4 ZNF627 GLI2 UHRF2 PCDHGA6 ZNF221 IFT52 EFEMP2 ZNF397 TCF12 INVS ZNF500 LRCH3 ALG10B ZNF311 CASP8AP2 RECQL SENP6 CRTC3 EXT2 NR2F2 TTC28 ANKRA2 FER C11orf58
DDR2 PARD3B CACTIN-AS1 KIRREL1 PCDHGB3 RBM12B ZNF45 DUSP12 CTDSPL2 AXL PPIL4 HSPG2 COL6A2 ZNF791 VIM RPL23 CAVIN1 NKAPP1 DEK ZNF286A NPM1 CCDC50 ZNF234 RSL24D1 LAMC1
YY2 ZZZ3 LINC01265 CGGBP1 KANK2 MRGPRF-AS1 CORO1C LEPROT ZNF765 GPX8 EHD2 TNRC18 MIB1 FBXL12 ZNF283 NOL8 UTP23 WRN FUBP1 UGGT2 SLC25A21-AS1 NEMP1 RBMX ZMYM1 EPS8
FAT4 ESYT2 LRRC58 ZNF84 ARNT ZNF558 SETMAR ZBTB1 PBRM1 GPALPP1 PKD2 ZNF12 MED17 WDFY1 ARSK CEP290 PIK3CA TET1 ARL13B ZXDA CCDC102A TRPM7 MPHOSPH8 TAS2R5 SLC24A1
ADAMTSL1 ZNF850 ADGRA2 PDGFRA KCTD10 RSF1 IPO8 TRIM56 PARVA CTDSP2 CLIC4 ZNF14 SEC24B-AS1 SS18 RPL4 LSM14A PHF3 CREB3L2 RBMS3 ZNF813 NEK9 LAMA4 FBXL7 ZBTB8A TRIO
CCDC122 ZNF26 IRAK1BP1 NSA2 ATL3 FSTL1 ZNF32-AS2 HCG25 OLFML3 SRSF10 TLN1 ZNF300 DCAF16 WDR11 LGALS1 COL5A1 GORAB RAB3GAP2 CALHM2 DORIP1 ZFP82 GUSBP2 GLG1 BAZ1B GALNT10

Transcription factor: ZNF665 (zinc finger protein 665)
